ZNF557 (zinc finger protein 557)
Homo sapiens, ChEA3 tissue library, brain

Content: genes co-expressed with the factor in samples of this tissue

Co-expressed genes (300):
MDM4, MARVELD2, ZNG1C, PPM1N, TCF23, SCIN, SHOX, MARCKSL1P2, GDPGP1, TNFRSF9, FFAR2, SLC25A45, TRIM72, IKZF3, CHST12, EMP2, CHST5, MTHFD2P1, KCNK6, HNRNPA1P54, CYP3A5, SAG, KCNMB1, ZC3H11D, PGBD4,
LRRC69, PTGIR, PCDHGA10, ZNF26, SPATA4, PDE6A, MIXL1, KLRD1, HCAR1, RP11-484L7.1, TMEM236, REXO1L1P, CA5A, CFAP69, CTD-2062F14.2, C6orf132, KIR3DX1, PARP15, SP100, USP8, SLFN12L, NANOG, USHBP1, TRIM38, RP11-307A17.2,
C16orf54, ZNF121, HTN1, SPN, BTBD7P1, SRGAP1, FOXP1, PKD1L2, PCDHB1, TCAF2, TLCD2, C4orf36, PPARA, C5AR2, FBXO48, CFAP251, RP11-38O23.4, VDAC1P8, NIBAN3, RP11-286N22.8, KCNE4, GGT6, CYSLTR1, PLAG1, KCNJ15,
TRIM73, CTC-281F24.3, TNFSF13B, LMOD3, LIN52, RP5-1000K24.2, GRAMD4P3, TNIP3, AC000367.1, ZNF793, GSTO2, ZNF66, GALR1, ANKLE1, ZNF726, RHD, PLEKHA3, CDKL1, SPIB, CASP2, SLC9A4, KCNA7, AMD1P4, CNKSR3, CRX,
MLLT3, STRN3, SACK1F, TOGARAM2, CCDC122, AC156455.2, ZNF333, GBP1P1, ZBTB8B, MCOLN3, MOGAT3, RP11-749H20.3, C1orf56, CTCFL, ADNP, GSDMA, MYLK3, XRCC2, KLRK1, L2HGDH, SLC35A3, RP11-229P13.2, PDK1, CTB-47B8.4, CTD-2144E22.11,
RP11-1315F8.2, BCDIN3D, KLLN, DNMT3A, CFAP107, SH2D3A, RP11-628J14.1, CCL28, OLA1P3, FAM110D, PAN3, POLD3, SPATA6L, RP11-153M7.3, IYD, ADGRE2, TMPRSS11B, LRRC74B, ZNF556, MEFV, TMEM212, CNR2, GABPB2, CTD-2521M24.4, TECRL,
RPS6KA6, ALPK1, F2RL3, TPH2, UGT2A1, CASP14, OTUD6A, BTN3A2, EFCAB5, RASEF, ZNF665, RP11-10O17.1, TRA2A, BROX, MTO1, INTS6, HERC2P5, GCM1, MACC1, PRRG4, HERC2P8, RNF125, LINC02898, SEC14L6, ADH4,
TSPAN10, FCAR, GCNT3, ADRB3, EFCAB3, AC109486.1, PLIN5, SLC2A4, EPPIN, EMX2, RP11-354K4.1, ZNF383, CD3G, ASB4, TLK1, SOX11, TNRC6B, RDH16, ARHGAP15, ZNF891, OCLN, SYT14, LDHAL6CP, SHISAL2A, MS4A2,
AC093787.1, DAAM1, PDZD7, ZNF419, C4BPB, ZNF493, GBP4, TOR1AIP2, ITK, PTPN7, GCSAML, NCMAP, SPATA17, NOG, WDPCP, POU5F2, SCYL3, SLC4A1, RP1-76C18.1, RNF168, ALG14, ORC6, CABP4, PDGFA, ORC4,
EYS, CCDC200, LCLAT1, HSD17B2, TOB1, GPR35, ZNF688, IZUMO2, GSG1, NHSL1, LGSN, OPHN1, NXNL2, CNOT9, KYNU, NABP1, RP11-568K15.1, OR7D2, PTBP2, POU2F3, NECTIN4, ZSWIM1, RP1-34L19.1, PCDHA4, HNF4A,
CYP1A2, VRK3, HELB, NUGGC, CATIP, CA5B, SKIL, ZNF969P, SULT1A1, DYNAP, PER2, STK3, ANKS4B, MTHFD2P6, PARD6B, RP11-154D6.2, UGT1A1, SLC5A1, ME2, AP002962.1, ITGAX, GTF2IP7, BCORP1, TSLIG1, C1orf167,
PCBD2, CTD-2554C21.2, RP11-169L17.3, ACSM2A, ZNF554, POLR2J3, INO80C, NUBPL, LPIN3, LRRC57, TTC39C, AL365202.1, RREB1, AICDA, MR1, ZNF431, TMEM154, PSD4, IRF1, ACKR2, WTAP, CIROZ, POTEC, DNASE1, LRRC37A
